Organism: Homo sapiens
Source: Harmonizome dataset GO Biological Process Annotations 2015
Set type: biological process

Genes (65):
- ARL6 (ARF like GTPase 6)
- BTRC (beta-transducin repeat containing E3 ubiquitin protein ligase)
- C2CD3 (C2 domain containing 3 centriole elongation regulator)
- CD3E (CD3 epsilon subunit of T-cell receptor complex)
- CHSY1 (chondroitin sulfate synthase 1)
- CREBBP (CREB binding lysine acetyltransferase)
- CTNNA1 (catenin alpha 1)
- DCDC2 (doublecortin domain containing 2)
- DYNC2H1 (dynein cytoplasmic 2 heavy chain 1)
- EVC (EvC ciliary complex subunit 1)
- FGF10 (fibroblast growth factor 10)
- FGF9 (fibroblast growth factor 9)
- FGFR2 (fibroblast growth factor receptor 2)
- FGFR3 (fibroblast growth factor receptor 3)
- FOXA1 (forkhead box A1)
- FOXA2 (forkhead box A2)
- FUZ (fuzzy planar cell polarity protein)
- GAS1 (growth arrest specific 1)
- GLI1 (GLI family zinc finger 1)
- GLI2 (GLI family zinc finger 2)
- GLI3 (GLI family zinc finger 3)
- GLIS2 (GLIS family zinc finger 2)
- GPC3 (glypican 3)
- GPR161 (G protein-coupled receptor 161)
- GPR37L1 (G protein-coupled receptor 37 like 1)
- HHIP (hedgehog interacting protein)
- IFT122 (intraflagellar transport 122)
- IFT172 (intraflagellar transport 172)
- IFT54 (intraflagellar transport 54)
- IFT80 (intraflagellar transport 80)
- IFT88 (intraflagellar transport 88)
- IHH (Indian hedgehog signaling molecule)
- INTU (inturned planar cell polarity protein)
- KCTD11 (potassium channel tetramerization domain containing 11)
- KIF7 (kinesin family member 7)
- OTX2 (orthodenticle homeobox 2)
- POR (cytochrome p450 oxidoreductase)
- PRKACA (protein kinase cAMP-activated catalytic subunit alpha)
- PRKACB (protein kinase cAMP-activated catalytic subunit beta)
- PRRX1 (paired related homeobox 1)
- PRRX2 (paired related homeobox 2)
- PTCH1 (patched 1)
- PTCH2 (patched 2)
- RAB23 (RAB23, member RAS oncogene family)
- RB1 (RB transcriptional corepressor 1)
- RFX4 (regulatory factor X4)
- RORA (RAR related orphan receptor A)
- RPGRIP1L (RPGRIP1 like)
- RUNX2 (RUNX family transcription factor 2)
- SALL1 (spalt like transcription factor 1)
- SALL3 (spalt like transcription factor 3)
- SERPINE2 (serpin family E member 2)
- SFRP1 (secreted frizzled related protein 1)
- SHH (sonic hedgehog signaling molecule)
- SHOX2 (SHOX homeobox 2)
- SMO (smoothened, frizzled class receptor)
- STK36 (serine/threonine kinase 36)
- SUFU (SUFU negative regulator of hedgehog signaling)
- TCTN1 (tectonic family member 1)
- TTC21B (tetratricopeptide repeat domain 21B)
- TULP3 (TUB like protein 3)
- ULK3 (unc-51 like kinase 3)
- WNT7B (Wnt family member 7B)
- WNT9A (Wnt family member 9A)
- ZIC1 (Zic family zinc finger 1)

Gene list: regulation of smoothened signaling pathway
Any process that modulates the frequency, rate or extent of smoothened signaling. (Gene Ontology, GO_0008589)
Link: http://amigo.geneontology.org/amigo/term/GO:0008589
